microRNA set: NONHSAG001584
Species: Homo sapiens
Database: miEAA, NPInter mature

microRNAs (7):
- hsa-miR-665
- hsa-miR-200a-5p
- hsa-miR-3129-5p
- hsa-miR-185-3p
- hsa-miR-141-3p
- hsa-miR-200c-3p
- hsa-miR-6835-3p
